Seckel syndrome 10
Homo sapiens, Alliance of Genome Resources disease annotations

A Seckel syndrome that has material basis in compound heterozygous mutation in the NSMCE2 gene on chromosome 8q24.

Identifier: DOID:0070008
Synonyms: NSMCE2-RELATED CONDITION; SCKL10
Parent terms: is a Seckel syndrome
Evidence codes: IAGP association of genotype and phenotype

Associated genes (1):
- NSMCE2 (NSE2 SUMO ligase component of SMC5/6 complex): implicated, IAGP
